Transcription factor: ZNF646 (zinc finger protein 646)
Species: Homo sapiens
Database: ChEA3, Enrichr query co-occurrence library
Content: the 300 genes that most often appear with the factor in gene lists submitted for enrichment analysis

Co-occurring genes (298):
SRCAP, FANCA, SETD1A, FBXL19, NCOA3, ZNF668, HOOK2, KDM6B, POLR2A, MAPK8IP3, DDIT4, HHAT, ZNF48, PDPK1, ARID1A, KMT2B, EGR1, ITPKB, CIC, BAZ2A, PGAP3, EP300, GDF15, ZFHX3, NCOR2,
BHLHE40, FBRS, KMT2A, PRRC2A, ZBTB7B, NEURL1, LRIG1, BCL9L, JUNB, RNASE12, KDM4B, FOS, JUN, WNK1, TAOK2, STX4, FBXO34, ZNF276, FBRSL1, SPPL2B, TNRC18, ANKRD11, MELTF, TBC1D10B, ZNF687,
PIEZO1, RPRD2, GAK, BCKDK, ATG2A, PKN1, PLEC, CCNT2, PXDN, HIP1R, FEM1C, CTDSP2, GIGYF1, SYMPK, PCNX3, PRSS53, ARHGAP27, MAP4K4, LZTS2, AHNAK, ARMC5, MTHFR, POLR1G, RARA, DDR2,
PASK, ZC3H4, WBP1L, LRCH4, STX1B, ZBTB4, KANSL1, CDKN1A, RNF44, IDUA, DMWD, DGKQ, NUMA1, ZNF710, ZNF609, ITM2C, NPPC, BCL9, ZBTB40, PLEKHM1, LGALS3, PDLIM2, ADCY9, SRRM2, INF2,
TTYH3, PRR12, DLGAP5, ZSWIM8, CHD6, ADNP, FOSL2, IGF2BP3, MNT, PTPN1, ZFP36, LDLR, ZNF500, TRAF3, SLC9A1, CORO1A, THBS1, ZFP36L2, CCAR2, NOTCH1, FBXO46, GATAD2A, GNPDA1, EHMT2, MRPS12,
ATXN2L, HSD3B7, C1D, CITED2, RPTOR, ERBB2, CNNM2, ULK1, SIX5, MRPS7, DCHS1, ADM, SREBF1, CD68, TP53, PLXNB2, BAZ2B, BAG3, KAT6B, CELSR1, ID3, TPP1, PHF12, TNK2, BRD2,
SETD1B, JARID2, CTSB, RAB40C, LCOR, SLC43A2, CEBPB, SPEN, TRIM28, SLC7A5, CAMTA2, PRKD2, PRSS8, PHRF1, H2AX, AURKB, AHDC1, TMEM175, NFIC, MYO18A, SUFU, CASZ1, MARCKSL1, MXD4, PTPRS,
SZT2, KMT2C, SLC26A1, TCF7L1, SCAMP4, GSE1, CHAC1, CHPF2, BPTF, MYC, CAPN1, DST, FURIN, HERC1, MPDU1, MAP3K3, ZNF768, CREBBP, PPP1R15A, MRTFA, KNTC1, IRF7, MVP, NIBAN1, SIRT1,
MINK1, SH3BP5L, VEZF1, ZNF629, CHD7, CHD9, SYNE1, WDR81, ARID3A, LMNA, PIGQ, NCKAP5L, PKD1, PTPRF, MIB2, AGRN, IGF1R, ATP11A, DLEC1, ARID5B, ABL1, PRRC2B, CAMTA1, UBAP2, SESN2,
MEGF8, IFI16, SBNO2, GATAD2B, CCN1, KLHL21, JADE2, MED13, WIZ, NFKB2, ZKSCAN1, ZMYND8, PRKCSH, PIK3CD, ISG15, CRISPLD2, SMARCA4, MKNK2, GPNMB, RHBDF2, EPHA2, HELZ2, BTG2, STK39, CLIP1,
MXD1, ANK3, KLF6, KLF10, TUBGCP6, PITPNM2, GRN, BCL6, FRAT2, JUND, AGAP1, TXNIP, BMAL1, IRS2, ZBTB16, MMP25, BCOR, NLGN2, NFE2L1, MAPT, TNRC6B, MEF2D, GADD45B, PLAGL2, DIDO1,
ZNF292, TNPO2, HCFC1, DOP1B, UBALD1, CEBPD, CRAMP1, IRF2BPL, ZNF580, KLF7, CRTC2, RERE, ITGAL, UNK, CARMIL1, CDK13, HDAC7, R3HDM1, TBC1D2, CLIP2, RUNX1, CREM, TMEM94
